# alteration

Organism: Homo sapiens
Source: Harmonizome dataset GeneRIF Biological Term Annotations
Set type: biological term
Association: gene-biological term associations from literature-supported statements describing functions of genes
Measurement: association by literature curation

Genes (562):
AAAS, ABCA1, ACADS, ACOT11, ACSL6, ACTN3, ADA, ADIPOQ, ADM, ADORA2A, ADRB2, AGT, AHSG, AKR1B1, AKT1, ALAD, ALK, ALPI, ALPL, AMELX, ANGPT1, ANGPT2, APOA5, APOE, APP,
AQP1, AQP2, AQP3, AR, ARF1, ARG2, ASCL4, ASPM, ATF6, ATM, ATOH1, ATP13A2, ATP8B1, ATPSCKMT, AURKA, AXIN1, AXL, BAALC, BACE1, BAK1, BANP, BAX, BBS4, BCAR1, BCL2,
BCL2L1, BDNF, BIN1, BMPR2, BRAF, BRCA1, BRCA2, BRMS1, BSCL2, BSG, CACNA1C, CACNA1F, CACNA1H, CACNA2D3, CADM1, CALR, CAPN2, CASP10, CASP3, CASP4, CASP8, CAV1, CBL, CCN1, CCN2,
CCNB1, CCNB2, CCND1, CCNE2, CCSER1, CD24, CD274, CD40, CD40LG, CD44, CDH1, CDH11, CDK1, CDK4, CDKN1A, CDKN1B, CDKN2A, CDKN2B, CDKN2C, CEACAM1, CEBPB, CERS6, CHRM1, CHRNA2, CHRNB3,
CLEC7A, CLU, COL2A1, COL4A3, COL4A4, COMT, CRK, CRP, CSF3, CTCF, CTNNB1, CTNND1, CTTN, CX3CR1, CXCL12, CXCL8, CXCR4, CYP19A1, CYP2D6, CYP2E1, CYP3A4, DAPK1, DCLRE1C, DCN, DCTN1,
DDX3X, DEFB4A, DIO1, DKK1, DMPK, DNAJB1, DNASE1, DNM2, DNMT1, DNMT3A, DNMT3B, DRD3, DRD4, DYRK1A, DYSF, DYT7, EDA, EDN1, EGF, EGFR, EGR1, EIF3E, ELANE, ENG, ENPEP,
ENPP1, EP300, EPB41, EPX, ERBB2, ERBB4, ESR1, ETS1, ETV6, EZH2, F2R, FABP4, FADD, FAS, FASLG, FBN1, FBXW7, FGB, FGF23, FGFR2, FKBP8, FKRP, FLCN, FLT1, FLT4,
FMO1, FMR1, FN1, FOS, FOXE1, FOXL2, FOXO3, FOXP3, FSCN1, GABRA6, GATA4, GBA1, GCK, GCKR, GDNF, GFAP, GGA3, GGT1, GJA1, GJB1, GJB2, GLP1R, GNAS, GNLY, GNMT,
GPX3, GRIN1, GRN, GSK3B, GSN, GSTP1, H4C16, HAMP, HAX1, HBB, HDAC4, HDAC7, HGF, HHEX, HIF1A, HIF1AN, HLA-B, HLA-DQA1, HLA-DRB1, HMOX1, HMX3, HNF1A, HNF1B, HNRNPA1, HOMEZ,
HOXA7, HOXD11, HOXD12, HPSE, HRAS, HRH1, HRH2, HRH4, HSD17B2, HTR1A, HTT, ICAM1, IDH1, IDO1, IGF1, IGF2, IGFBP1, IKBKB, IKZF1, IL13, IL17A, IL1A, IL1B, IL2RG, IL33,
IL4, IL5, INHA, INHBA, INS, INSR, IRF5, IRF7, IRGM, ITGAM, ITGB1, ITGB8, ITPR1, IYD, JAK2, KCNH2, KCNJ2, KCNQ1, KDM6A, KDR, KEAP1, KIT, KLF4, KLF6, KLK2,
KLK3, KLRK1, KRAS, KRT20, KRT7, LAMB1, LAMC1, LARS2, LCAT, LCN2, LDB3, LGALS1, LGALS13, LGALS9, LIPA, LITAF, LMX1B, LPAR1, LPL, LRP5, LRRC26, MAOA, MAP4, MAPK1, MAPT,
MBNL1, MC3R, MCM7, MDM2, MDM4, MECP2, MED12, MEFV, MEN1, MET, MFAP5, MGLL, MIP, MIR100, MIR122, MIR126, MIR182, MIR191, MIR192, MIR200C, MIR20A, MIR224, MIR30A, MIR34A, MKI67,
MKKS, MLH1, MMP1, MMP2, MMP3, MMP9, MSH2, MSH6, MST1R, MT-ND1, MT-TL1, MT-TM, MT-TQ, MT1E, MTHFR, MTOR, MYB, MYC, MYOC, MYOCD, NCOA4, NDC80, NDRG1, NDUFV1, NDUFV2,
NF1, NF2, NFE2L2, NFKB1, NFYC, NHEJ1, NHERF1, NKX2-5, NLRP3, NME1, NODAL, NOS3, NOSIP, NOX4, NPHS1, NPHS2, NPM1, NR1H2, NR1H3, NR3C2, NR4A2, NR5A2, NRG1, NRP1, NRXN3,
OCA2, OPRM1, ORAI3, ORM2, OSBP2, OXTR, P4HA1, PCNA, PDCD1, PDGFRB, PDHX, PEBP1, PEPD, PGF, PHB1, PIK3CA, PIK3CG, PITX3, PKP2, PLAG1, PLAUR, PLEC, PLG, PLN, PLP1,
PMS2, PNPLA6, POLB, POLDIP3, POMGNT1, POU2AF1, POU2F2, POU5F1, PPARA, PPARG, PPP1R13B, PPP2CA, PRDM2, PRDM5, PRDX2, PRDX3, PRDX5, PRF1, PRKACA, PRKAG2, PRKN, PRNP, PROS1, PRPS1, PSEN1,
PTCH1, PTEN, PTGIS, PTGS2, PTP4A3, PTPN6, RAB11A, RAB39B, RAB5A, RAD51, RAF1, RAP1A, RASSF1, RASSF5, RB1, RB1CC1, REEP1, REL, RELA, REN, RET, RGL4, RHOA, RND3, ROBO1,
ROBO2, ROS1, RPGRIP1, RPL7A, RPS6KB1, RTN4, RUNX2, SCN1A, SDC4, SEC23B, SERPING1, SGCE, SH3BP2, SHBG, SIGLEC5, SIX1, SLC1A2, SLC22A11, SLC22A2, SLC22A8, SLC2A5, SLC46A1, SLC47A1, SLC47A2, SLC4A1,
SLC5A1, SLC9A1, SLCO2B1, SLX4, SMAD2, SMAD3, SMAD4, SMAD7, SMARCB1, SMURF2, SNCA, SOCS1, SOD1, SOD2, SOD3, SOST, SOX4, SP1, SPI1, SRC, SRD5A2, SRSF2, SSTR2, STAT5A, STK11,
STK3, STK4, SYMPK, TAC3, TACR1, TACR2, TAP1, TCEAL7, TCF7L1, TCF7L2, TERF2, TERT, TFAP2A, TFPI2, TGFB1, TGFBR2, TGM2, TIMP2, TLE5, TLR4, TMEM158, TNF, TNFRSF11B, TNFRSF1A, TNFRSF1B,
TNFRSF6B, TNFSF11, TNNI3, TP53, TP53BP2, TP63, TP73, TPMT, TRIB3, TRIM62, TRPM6, TRPM7, UBE2B, UBE2I, UCP2, UGDH, UGT2B15, ULK1, USH2A, VCP, VDR, VEGFA, VHL, VSX1, WNT5A,
WT1, WWOX, XAF1, XPC, XRCC5, YAP1, YWHAB, YY1, ZAP70, ZMIZ2, ZMYND10, ZNF804A
